Organism: Homo sapiens
Source: miEAA, GO Annotations indirect mature

microRNAs (9):
hsa-miR-329-3p, hsa-miR-8485, hsa-miR-603, hsa-miR-3941, hsa-miR-362-3p, hsa-miR-3182, hsa-miR-6869-5p, hsa-miR-4682, hsa-miR-4303

microRNA set: response to nitrogen dioxide (GO:0035713)
